Organism: Homo sapiens
Source: Human Phenotype Ontology gene annotations

Genes with this phenotype in their diseases (24):
- SETX (senataxin): Spinocerebellar ataxia with axonal neuropathy type 2 (ORPHA:64753, occasional); spinocerebellar ataxia, autosomal recessive, with axonal neuropathy 2 (OMIM:606002, 7/37)
- PEX6 (peroxisomal biogenesis factor 6): Autosomal recessive spinocerebellar ataxia-blindness-deafness syndrome (ORPHA:95433, frequent)
- SCP2 (sterol carrier protein 2): sterol carrier protein 2 deficiency (OMIM:613724, 1/1)
- TRIM8 (tripartite motif containing 8): focal segmental glomerulosclerosis and neurodevelopmental syndrome (OMIM:619428, 1/5)
- NOP56 (NOP56 ribonucleoprotein): Spinocerebellar ataxia type 36 (ORPHA:276198, very rare)
- IFRD1 (interferon related developmental regulator 1): Spinocerebellar ataxia type 18 (ORPHA:98771, occasional)
- STUB1 (STIP1 homology and U-box containing protein 1): Autosomal recessive cerebellar ataxia due to STUB1 deficiency (ORPHA:412057, occasional)
- NEFL (neurofilament light chain): Charcot-Marie-Tooth disease type 1F (ORPHA:101085, frequent)
- PPP2R2B (protein phosphatase 2 regulatory subunit Bbeta): spinocerebellar ataxia type 12 (OMIM:604326)
- ANO3 (anoctamin 3): dystonia 24 (OMIM:615034, 1/8)
- DNMT1 (DNA methyltransferase 1): Autosomal dominant cerebellar ataxia-deafness-narcolepsy syndrome (ORPHA:314404, occasional)
- CEP104 (centrosomal protein 104): autosomal recessive intellectual developmental disorder 77 (OMIM:619988, 1/1)
- NPTX1 (neuronal pentraxin 1): spinocerebellar ataxia 50 (OMIM:620158, 1/17)
- ITPR1 (inositol 1,4,5-trisphosphate receptor type 1): Spinocerebellar ataxia type 15/16 (ORPHA:98769, frequent); spinocerebellar ataxia type 29 (OMIM:117360, 6/6)
- SH3TC2 (SH3 domain and tetratricopeptide repeats 2): Charcot-Marie-Tooth disease type 4C (ORPHA:99949, occasional)
- GBA2 (glucosylceramidase beta 2): Autosomal recessive cerebellar ataxia with late-onset spasticity (ORPHA:352641, occasional); hereditary spastic paraplegia 46 (OMIM:614409, occasional); Autosomal recessive spastic paraplegia type 46 (ORPHA:320391, occasional)
- AFG3L2 (AFG3 like matrix AAA peptidase subunit 2): Spinocerebellar ataxia type 28 (ORPHA:101109, very rare)
- PLP1 (proteolipid protein 1): Pelizaeus-Merzbacher disease, classic form (ORPHA:280219, frequent)
- KCNN2 (potassium calcium-activated channel subfamily N member 2): myoclonic dystonia 34 (OMIM:619724, 2/5)
- NOTCH2NLC (notch 2 N-terminal like C): essential tremor 6 (OMIM:618866, 74/197)
- CIZ1 (CDKN1A interacting zinc finger protein 1): Adult-onset cervical dystonia, DYT23 type (ORPHA:420492, frequent)
- RAB3A (RAB3A, member RAS oncogene family): Spinocerebellar ataxia 52 (OMIM:621535, 4/5)
- PIK3R5 (phosphoinositide-3-kinase regulatory subunit 5): Spinocerebellar ataxia with axonal neuropathy type 2 (ORPHA:64753, occasional)
- CACNA1G (calcium voltage-gated channel subunit alpha1 G): Spinocerebellar ataxia type 42 (ORPHA:458803, occasional)

Further genes annotated to more specific terms (34):
LAMA1, SPTLC1, LMNB1, HSPD1, SPG11, ALS2, HIBCH, SYNE1, ERLIN1, TTPA, SPTLC2, SPTBN1, UCHL1, SORD, GNE, PIGA, TMEM63A, GJC2, KARS1, NKX6-2, SKOR2, AARS1, RNU12, PI4KA, POLR1A,
VPS13A, TARDBP, UBQLN2, ATP13A2, KIF1C, FUS, SIGMAR1, EIF2AK2, TRMT2B

Phenotype: Head tremor
An unintentional, oscillating to-and-fro muscle movement affecting head movement.
Identifier: HP:0002346
Parent terms: is a Tremor by anatomical site
Child terms with annotated genes: Head titubation (35)
